# integument ionocyte

Organism: Danio rerio
Source: Alliance of Genome Resources curated wild-type expression
Aspect: zebrafish anatomy

Ionocyte located in the integument during embryonic and larval stages.

Genes expressed here (10):
- aqp1a.1 (aquaporin 1 (Colton blood group) a, tandem duplicate 1): (Larval:Protruding-mouth, RNA in situ) PMID:26287615
- atp1b1b (ATPase Na+/K+ transporting subunit beta 1b): (Pharyngula:Prim-5, RNA in situ) PMID:19757382; (Segmentation:20-25 somites, RNA in situ) PMID:19757382
- casr (calcium sensing receptor): (Larval:Protruding-mouth, RNA in situ) PMID:29899708
- clcn2c (chloride voltage-gated channel 2c): (Larval:Day 4, immunohistochemistry) PMID:26327813; (Larval:Protruding-mouth, RNA in situ) PMID:26327813; 4 more
- foxi3a (forkhead box I3a): (Segmentation:14-19 somites, RNA in situ) PMID:19757382; (Segmentation:5-9 somites, RNA in situ) PMID:19757382
- foxi3b (forkhead box I3b): (Segmentation:5-9 somites, RNA in situ) PMID:19757382; (Segmentation:14-19 somites, RNA in situ) PMID:19757382
- gata3 (GATA binding protein 3): (Pharyngula:Prim-5, RNA in situ) PMID:32320685
- grhl1 (grainyhead like transcription factor 1): (Pharyngula:Prim-5, RNA in situ) PMID:19757382; (Segmentation:14-19 somites, RNA in situ) PMID:19757382; 1 more
- kcnj1a.1 (potassium inwardly rectifying channel subfamily J member 1a, tandem duplicate 1): (Pharyngula:Prim-5, RNA in situ) PMID:31160420
- tfe3b (transcription factor binding to IGHM enhancer 3b): (Segmentation:10-13 somites, RNA in situ) PMID:21932325; (Segmentation:5-9 somites, RNA in situ) PMID:21932325; 1 more

Further genes annotated to more specific terms (15):
ednraa, slc9a3.2, trpv6, mir200b, atp6v1ab, vdra, esrra, igfbp5a, slc12a10.2, slc4a1b, fxyd11, atp6v1aa, slc4a4b, ca15a, ca2

Identifier: ZFA:0005325
Synonyms: skin ionocyte
Parent terms: is a ionocyte; part of integument
Child terms with annotated genes: NaK ionocyte (11); vH ionocyte (12); NCC ionocyte (3)
